# future diencephalon floor plate

Organism: Mus musculus
Source: Alliance of Genome Resources curated wild-type expression
Aspect: anatomical structure

Genes expressed here (1):
- Sox1 (SRY (sex determining region Y)-box 1): (TS14, RNA in situ) PMID:10446282

Identifier: EMAPA:16516
Parent terms: part of future diencephalon
